# denticle row 4

Organism: Drosophila melanogaster
Source: FlyBase phenotype annotations (phenotypic class, or the anatomical structure affected)

Fourth anterior-most row of denticles in the ventral denticle belt.

Genes whose perturbation gives this phenotype (5):
- ci (cubitus interruptus): ci<Ce-2> PMID:10428032; ci<94> PMID:11076770; ci<94> (ectopic) PMID:11784100
- hh (hedgehog): hh<AC> PMID:10428032; hh<AC> PMID:12586063
- Ser (Serrate): Ser<5A29> PMID:10101132; Ser<RX106> PMID:10101132; Ser<rev6-1> PMID:10101132; 1 more
- tsh (teashirt): tsh<2757R8> PMID:15936749; tsh<8> PMID:15936749
- wg (wingless): wg<l-17> (ectopic) PMID:11784100

Identifier: FBbt:00005205
Parent terms: is a denticle row
